Curated Gene Ontology annotations of one organism
Evidence codes: EXP inferred from experiment

isoflavone 7-O-glucosyltransferase activity (molecular function, GO:0050004)
- UGT1 (UDP-glycosyltransferase 1): enables, EXP PMID:24700248
- UGT13 (UDP-glycosyltransferase 13): enables, EXP PMID:24700248

isoprene synthase activity (molecular function, GO:0034009)
- ISPS (Isoprene synthase, chloroplastic): enables, EXP PMID:15653811

Organism: Pueraria montana var. lobata
